GO term: P-type manganese transporter activity
Species: Macaca mulatta
Database: Gene Ontology annotations
Description: Enables the transfer of a solute or solutes from one side of a membrane to the other according to the reaction: ATP + H2O + Mn2+(in) = ADP + H+ + Mn2+(out) + phosphate.
Identifier: GO:0140613
Parent terms: is a manganese ion transmembrane transporter activity; is a P-type ion transporter activity; is a ATPase-coupled monoatomic cation transmembrane transporter activity
Aspect: molecular function
Evidence codes: IEA electronic annotation

Genes annotated directly (2):
- ATP2C1 (ATPase secretory pathway Ca2+ transporting 1): enables, IEA
- ATP2C2 (ATPase secretory pathway Ca2+ transporting 2): enables, IEA
